# PMC5606074-12957 2017 1244 MOESM2 ESM.xlsx-Up gene-Unnamed 0

Organism: Homo sapiens
Source: Enrichr library Rummagene signatures
Set type: gene sets mined from supplementary tables of open-access papers
Resource: https://rummagene.com/

Labelled up (64):
- SMAD7 (SMAD family member 7)
- F3 (coagulation factor III, tissue factor)
- CD69 (CD69 molecule)
- EPOR (erythropoietin receptor)
- MSH2 (mutS homolog 2)
- POU2F1 (POU class 2 homeobox 1)
- PIK3R1 (phosphoinositide-3-kinase regulatory subunit 1)
- MSX1 (msh homeobox 1)
- TGFBI (transforming growth factor beta induced)
- MXD1 (MAX dimerization protein 1)
- SKP2 (S-phase kinase associated protein 2)
- COL4A1 (collagen type IV alpha 1 chain)
- SP3 (Sp3 transcription factor)
- EDNRB (endothelin receptor type B)
- CDC25A (cell division cycle 25A)
- FGF18 (fibroblast growth factor 18)
- MYBL1 (MYB proto-oncogene like 1)
- CCT3 (chaperonin containing TCP1 subunit 3)
- CCL20 (C-C motif chemokine ligand 20)
- ZXDA (zinc finger X-linked duplicated A)
- TSC22D1 (TSC22 domain family member 1)
- SPRY2 (sprouty RTK signaling antagonist 2)
- RHOB (ras homolog family member B)
- HMGCS1 (3-hydroxy-3-methylglutaryl-CoA synthase 1)
- LANCL1 (LanC like glutathione S-transferase 1)
- MEF2C (myocyte enhancer factor 2C)
- KPNA3 (karyopherin subunit alpha 3)
- SESN1 (sestrin 1)
- MPZ (myelin protein zero)
- SHOX2 (SHOX homeobox 2)
- HSP90B2P (heat shock protein 90 beta family member 2, pseudogene)
- SERP1 (stress associated endoplasmic reticulum protein 1)
- TIMP3 (TIMP metallopeptidase inhibitor 3)
- TNPO1 (transportin 1)
- RECK (reversion inducing cysteine rich protein with kazal motifs)
- CBLB (Cbl proto-oncogene B)
- RPS15A (ribosomal protein S15a)
- STAT3 (signal transducer and activator of transcription 3)
- PFKM (phosphofructokinase, muscle)
- HGF (hepatocyte growth factor)
- PCSK6 (proprotein convertase subtilisin/kexin type 6)
- HSP90B1 (heat shock protein 90 beta family member 1)
- NFIC (nuclear factor I C)
- BCL2 (BCL2 apoptosis regulator)
- FASLG (Fas ligand)
- S100A10 (S100 calcium binding protein A10)
- MAP4 (microtubule associated protein 4)
- ADGRG2 (adhesion G protein-coupled receptor G2)
- SCARB1 (scavenger receptor class B member 1)
- MCAM (melanoma cell adhesion molecule)
- TIAM1 (TIAM Rac1 associated GEF 1)
- BTG2 (BTG anti-proliferation factor 2)
- IGF1R (insulin like growth factor 1 receptor)
- CTNNA2 (catenin alpha 2)
- MYH10 (myosin heavy chain 10)
- THRB (thyroid hormone receptor beta)
- CDK6 (cyclin dependent kinase 6)
- ZXDB (zinc finger X-linked duplicated B)
- LMO2 (LIM domain only 2)
- PAX5 (paired box 5)
- SATB1 (SATB homeobox 1)
- VHL (von Hippel-Lindau tumor suppressor)
- SOX2 (SRY-box transcription factor 2)
- SPART (spartin)

Study: PMC5606074
